Organism: Homo sapiens
Source: Harmonizome dataset DepMap CRISPR Gene Dependency
Set type: cell line
Association: gene-cell line associations by sensitivity of cell line to gene knockdown
Measurement: relative cell proliferation

Genes (813):
MTHFS, HOXB13, ADM, PCOLCE, CHD3, ZMYM4, AFMID, PHF20L1, STAG3, RP1L1, ACTN2, FEZF1, PRPS1, UBQLN1, ETV6, ABCB10, PDE6B, CPT1B, LRRC4B, IMPA2, YWHAH, VPS9D1, GPR132, TP53AIP1, CELF6,
ARX, EXOC3L2, GGCT, CNDP2, PDIA4, BIK, TRIM11, KIFAP3, CARD6, NSUN6, TMUB1, RCN3, STAMBPL1, GDPGP1, CEP72, QSOX2, SOX6, MUC17, EGF, SYT3, CORO2B, ITGB2, PDXK, UBE2E1, DLX3,
FZD9, TK1, MBD6, TNS1, IGF2BP1, SMUG1, ZNF425, JPH1, SPPL2C, SVIL, CNTROB, SBNO2, ADD2, FBXW12, RERG, CSRNP3, REEP6, TSPOAP1, RASL12, PRKAR1B, PTPRZ1, HSD17B14, FAM234A, DAPK2, YAF2,
CCDC14, NECTIN3, IVNS1ABP, SEMA6B, NIPAL2, CYBC1, MAP2K2, KCNE1, PTPRU, GNG10, IRF2BPL, PRR15L, PSPH, KBTBD2, DHRS1, PUS1, CDS1, DFFB, PRX, LY6K, KRT25, NALF2, MEIS1, CRTC3, IRF5,
KRTAP1-1, KCTD20, COPS9, PCDHB4, GUCY2D, SPAG6, TSNARE1, KCNK3, MATK, ETFA, MORN3, NT5DC2, TRPM2, NOVA1, SYT8, SOSTDC1, TRAPPC9, SIK1, SLC19A3, DENND2A, TPM1, SKOR1, TAS2R4, SCNN1D, CPNE7,
COL4A3, FAM124A, B4GALNT2, TTLL1, TRIM60, MROH6, PLIN3, GRIN2B, CYP1B1, OR5M1, CA6, ATCAY, TRIM8, TMEM45B, SAMD14, LAMA3, SRSF5, SBF2, NMNAT3, ZFHX4, HDAC8, FASLG, ZNF619, CLEC2L, PDE1C,
NPPA, GRID2, PPP1R16B, MAP3K5, HAVCR1, TRIM67, RXFP4, CEP78, TBC1D13, APAF1, ZKSCAN1, ZDHHC18, P2RX4, CIMIP2A, ANO4, NPW, DLX1, SLC44A2, FAM219B, WDFY3, LBHD1, CER1, RALGAPA2, TMEM200A, GPA33,
CITED2, ADAT1, TACR1, OR52H1, FAT4, VSIG10, GLI4, GPATCH2L, DCD, SLC12A8, GFRA1, TMEM106A, BCO1, GPR153, NOCT, MCHR1, HOMER2, SHFL, NUP210, HMCN1, CFAP65, EFHD2, SPACA3, TKTL2, FCN1,
DRC4, IRF7, ZP3, MMP2, POFUT2, MPHOSPH6, ELFN1, PVRIG, SLC33A2, C22orf15, AGRN, C5AR1, CPA5, RTN3, NOS3, USP24, IGFBP7, KCNJ4, B4GALT2, CFAP44, AKAP7, PSAT1, MYOM3, ZNF775, MLN,
ARHGDIG, ZDHHC11, SSH1, FAM151A, DLEC1, CEBPB, EMSY, TMEM169, APOC1, CXorf58, NWD1, ZACN, FAM241B, C19orf73, SP5, CEP295, BCL2L2, CCDC88B, ZMYM3, SPHKAP, PHKB, SLC66A3, GZMK, NGEF, CCDC142,
ESRRA, ETAA1, HTRA1, DEPDC1, RIPOR2, DNAL4, CLEC10A, UBE2O, C9orf50, SHTN1, ATP7A, PDE4C, ZNF329, LAIR2, WNT16, DENND6B, EBF3, RAB40C, ARL6IP6, ZNF580, SATB1, PPP1R15A, CD9, BNC2, NCR3LG1,
FGF6, FBXL6, OR8B12, TMEM260, RNF103, SH2D7, TBC1D12, TMEM215, SLC7A3, SH3BP5, MRGPRX3, FNDC1, MOGAT3, SLC16A2, PRKCD, SEMA7A, UBE2E3, UACA, ANKHD1, SV2C, BRSK2, HARBI1, CYP2S1, PARD6G, DENND1C,
CUBN, A4GALT, KIAA0319, NPY, ASCL3, CHKB, FBXL13, CAMK2B, ZIC5, CENPB, PLA2G3, HOXD13, LINGO1, PKDCC, PTP4A2, MSH5, HOMER3, P3H4, NACC2, IL4I1, ATG4B, CTAG2, LIMK1, PRAF2, UBE3D,
STX1A, LGR5, SMARCA1, CCDC61, SLC25A32, HLA-C, FAM135B, ELAC1, TPH1, SIMC1, GPT2, PCDHA12, ASL, ZNF705G, GAS1, PTF1A, KLHL2, MYL3, ZMYND10, AP3D1, SLC37A1, GPC6, L3MBTL4, MT1HL1, SMIM7,
TEX22, AIMP2, RAB4B, NUDT16L1, PRR19, RCAN3, TCEAL3, HACE1, CDR2, PHF24, CHRAC1, JMY, ADCYAP1R1, THYN1, TAF9, DTX3, NOD1, UCN, LACTB, HELQ, ALDH7A1, RHOD, CD37, DAW1, WHR1,
SLC35F6, PCDHGC3, LAMA1, IL34, RGN, GSPT2, FTCD, VWA2, LMO3, CORO1B, KIF1B, ZBED11, APEX1, LDLRAD2, MPG, SSC5D, PCED1B, IFIT3, CIDEA, DNAH2, SLCO5A1, PSME2, CAMKMT, CPXM2, AGAP3,
TMC2, FUT3, NCAM2, FSBP, ZNF277, ZNF696, AVP, OR13H1, HOXC4, VENTX, PTCH2, HAND2, MICOS13, ALOXE3, PCDH8, CPLANE1, SERP1, ISLR, PARP12, ZYG11B, AOC3, LSAMP, LARP1, COA1, CNOT12,
RSPH3, MLXIPL, ARRDC1, RAB11FIP2, ULK2, ISG15, OR4F6, CNP, CABP4, ADCY3, GSTM4, SLC26A6, ELOA, CETN3, ITM2B, FAM219A, ARSB, PTX4, BDH1, PLOD3, LAMTOR5, PHLDA1, SEMA5B, SNX18, MED15,
KL, ATP8A2, POGZ, TRMT1L, PSG2, LRFN3, BNIP5, HEXIM2, SHCBP1, SLC25A22, EDDM3B, CEACAM6, LHX6, MSI2, R3HDML, MKRN1, OR2T35, CYP27B1, NTSR2, SFXN1, OCLN, RALGPS1, SHMT2, ASCL4, UBE4B,
GSDMD, H3-3B, TMEM235, RTN4RL1, PNLDC1, KRTAP4-8, TLCD3A, EPS8L3, RGMA, WDR88, RCBTB2, IGFBP3, PAK3, TDP2, WHAMM, RPRD1A, BCAM, ZNF132, RAD21L1, MTHFD1L, NOTCH1, DKKL1, PDE2A, CLCN7, NCOA1,
ANKRD33, LAX1, CNTNAP1, TMEM185A, NLGN4X, SERTAD2, PCDHB16, TAMALIN, ZNF253, ZSCAN5A, SLC6A20, SENP5, TREML2, NINJ1, LRTM1, IFNGR2, RABEPK, NPY1R, DDX19A, DLG2, LIF, RHBDL3, C4orf46, CDC25C, SLC37A2,
HYKK, C8B, CCDC85B, PSMB11, KBTBD13, CFAP69, ZNF324, GRIN2D, MAFK, MAIP1, COXFA4L2, IQCH, GJB6, ESPNL, VCPKMT, CYP1A1, SERPINA6, FURIN, ARV1, TMEM176B, RNF5, POU5F2, CTPS2, TNN, ID4,
APC2, ZNF521, ECE1, FREM1, ARFGEF2, MYDGF, CCDC50, PRR12, CHST4, FBXO2, CPE, NLGN3, ZDHHC16, CNPY2, SPEF1, GCNT2, ITGA5, CALCB, KRT85, PROP1, CYP2A13, GASK1A, OR2D2, CBLN1, TTLL6,
PCDHB5, ZPBP2, FEZ2, SSH2, ACD, C12orf56, CATSPERE, MARK1, SOCS4, CCNI2, EEF1AKMT2, PNPO, VKORC1L1, SAYSD1, CD6, TRIM61, NAP1L5, PRMT6, SH2D1B, ANPEP, NAALADL1, SOWAHA, CBFB, RAX, KLK5,
LARP6, NOX1, HAAO, FZD8, SYNPO2, ANKRD31, ZC2HC1C, CEP131, COCH, RPUSD1, PBX1, MTHFD2, SYCP3, NT5M, NAT8, HLF, DRD3, ENKD1, PDSS1, SLC26A8, STAT5A, APOBEC1, SPATA33, PATZ1, XAF1,
TPP2, IRS2, SLC5A6, PPM1D, NIPA1, TXLNA, ITGA11, SHROOM4, IER3IP1, TNFRSF17, SOHLH1, PYM1, HIF1AN, PRDX5, LDB2, KLK9, PAPPA, FLRT1, VEGFB, NAPRT, TYRO3, ANO1, LAPTM4B, RASGRF1, RASGRP4,
NIT1, GOLGA6B, SELP, MEGF6, GPATCH3, SGK1, ZDHHC24, ITGA9, SLC16A3, NXPE4, MAFG, DHRS2, C16orf46, MST1R, RHBDF1, OSGIN1, NRBF2, CBS, ZNRF1, UNK, TMTC3, PJA2, DIRAS1, COMMD8, SULT1B1,
FOXO4, DLK1, TLR5, ELOA2, IGF2, ENPEP, YWHAG, RAB13, IQSEC3, KRTAP4-3, VGF, CES4A, SAC3D1, BAG3, PLAC8, ATP5MK, CYP1A2, LRRC37A3, CDC14A, DNAJC1, REST, FBXO47, USF1, PIAS4, ZNF214,
NAV1, UBE2Z, SLC25A10, SMPD1, KRT33A, TMEM65, SMIM13, BRMS1L, ABHD11, HOMER1, CPT2, TDRD1, OR9I1, LYVE1, TIMP1, C17orf58, CIAO2A, KCNH3, LRRC37B, ACVR2B, DCN, CENPP, WASHC2C, SRPK3, CISH,
DUOXA2, ZNF566, LHX3, WHRN, TRIM38, F7, RNF6, SWSAP1, KLC3, HAPLN3, IZUMO1, GNMT, GGACT, CDC42EP1, MFNG, ADAMTS16, NUDT22, PSCA, CCDC85C, PRDX6, SFR1, THEM4, REV3L, HOXC10, S1PR4,
USP33, NFE2L3, PREX1, CYB5R3, PNRC1, SLC29A2, MPP1, UBR2, PTGES, ESYT1, TAS2R10, CCR7, P3H2, CCDC106, ARHGAP21, EEF1E1, ARFGAP2, NMNAT1, MYPOP, PAXX, RHBDF2, BMP3, ZAR1L, SPICE1, OR2T2,
GNAQ, METTL24, SEMA3A, DIS3L, NT5C, PWWP2A, PRCD, RBM23, KRTAP19-8, AZIN1, GRINA, CPLANE2, PRKCZ, MMP24, STX10, RCAN1, SPZ1, CELF5, RIN1, ZDHHC17, DHODH, TRANK1, RNF113B, SHC2, KRT32,
DEF8, PLA2G2F, TMEM256, OLIG3, PGAP3, C2CD4B, TCIRG1, OSR2, RUNX3, MIXL1, SPIRE1, HOXC5, SCNN1G

Gene set: TC205
Ewing Sarcoma cell line (Cancer Dependency Map)
Link: https://depmap.org/portal/cell_line/ACH-001431
